# PKN2 (protein kinase N2)

Organism: Homo sapiens
Source: KEA3, BioGRID 2021 library
Content: binding partners from BioGRID

Interacting proteins (100):
BTF3, PPIB, EEF1D, EIF3G, RARS1, ELAVL1, KIF14, SKAP1, VAPB, PCM1, EPRS1, EFTUD2, GOPC, WDR74, LGALS7, EEF1E1, LARS1, PKN2, CDH1, LSM6, PDPK1, WDR20, TRMT1L, CCT6A, MARS1,
LSM4, CETN2, CEP44, ATP2A2, NCK2, EEF1G, CPAP, TRADD, MYO9B, KTN1, HAVCR2, DARS1, PLCG1, PPIAL4G, UNK, HDAC5, THBS3, SUMO2, ACBD3, DEF8, HECW2, MBOAT7, LSM7, CEP128, DFFB,
PTEN, TMUB1, NCK1, RPE, AKT1, SOAT1, EZR, TGFBR2, KARS1, VIRMA, LSM3, LSM2, CYP1A1, NRAS, CEP162, IARS1, FAM193B, TANK, CDC5L, RHOA, EEF1A1, HSCB, CCDC136, AHSA1, EGFR,
SNW1, RUFY1, CETN1, PDK1, ZNF785, CEBPA, SGPL1, VCP, VARS1, MYC, LAMP1, RABL3, ERLIN1, FRMPD2, USP11, PPM1B, HSP90AA1, CAMKV, TRAM1, CEP19, CKAP4, NEDD4, CHGB, PTPN13, PLEKHA4
